XTP diphosphatase activity
Xenopus tropicalis, Gene Ontology annotations

Catalysis of the reaction: XTP + H2O = XMP + H+ + diphosphate.

Identifier: GO:0036222
Synonyms: XTP pyrophosphohydrolase activity; XTPase activity
Parent terms: is a nucleoside triphosphate diphosphatase activity
Aspect: molecular function
Evidence codes: IBA biological aspect of ancestor; IEA electronic annotation

Genes annotated directly (1):
- itpa (inosine triphosphatase): enables, IEA; IBA
